# increased marginal zone B cell number

Organism: Mus musculus
Source: Mouse Genome Informatics, Mammalian Phenotype annotations of single-gene genotypes

greater number of CD23-negative, CD21-positive B cells of the marginal zone of the spleen expressing a B cell receptor usually reactive to bacterial cell wall components or senescent self components such as oxidized-LDL

Genes whose perturbation gives this phenotype (42):
- Tbrg1 (transforming growth factor beta regulated gene 1): Tbrg1<tm1a(KOMP)Wtsi>/Tbrg1<tm1a(KOMP)Wtsi> PMID:25393878
- Dlk1 (delta like non-canonical Notch ligand 1): Dlk1<tm1Srba>/Dlk1<tm1Srba> PMID:18513163
- Igh (immunoglobulin heavy chain complex): Igh<deltaD>/Igh<deltaD> PMID:15699070; Igh<tm2.1Hws>/Igh<tm2.1Hws> PMID:16754718; Igh<tm1.2Rsky>/Igh<tm1.2Rsky> PMID:17420268; 1 more
- Zc3h12c (zinc finger CCCH type containing 12C): Zc3h12c<tm2d(EUCOMM)Hmgu>/Zc3h12c<tm2d(EUCOMM)Hmgu> PMID:31126966
- Birc3 (baculoviral IAP repeat-containing 3): Birc3<tm1Jda>/Birc3<tm1Jda> PMID:21048983
- Adgrg3 (adhesion G protein-coupled receptor G3): Adgrg3<tm1Zgwg>/Adgrg3<tm1Zgwg> PMID:24113187
- Son (Son DNA binding protein): Son<em1.1Bcgen>/Son<+> PMID:38290089
- Ptprj (protein tyrosine phosphatase receptor type J): Ptprj<tm1.2Weis>/Ptprj<tm1.2Weis> PMID:18249142
- Wbp1l (WW domain binding protein 1 like): Wbp1l<tm2a(EUCOMM)Hmgu>/Wbp1l<tm2a(EUCOMM)Hmgu> PMID:31845480
- Cd72 (CD72 antigen): Cd72<tm1Jrp>/Cd72<tm1Jrp> PMID:10549631
- Kdelr1 (KDEL (Lys-Asp-Glu-Leu) endoplasmic reticulum protein retention receptor 1): Kdelr1<m1Btlr>/Kdelr1<m1Btlr> PMID:26438836
- Bcl2l11 (BCL2 like 11): Bcl2l11<tm1.1Ast>/Bcl2l11<tm1.1Ast> PMID:18275831
- Apoe (apolipoprotein E): Apoe<tm1Unc>/Apoe<tm1Unc> PMID:18325838
- Nfkbib (nuclear factor of kappa light polypeptide gene enhancer in B cells inhibitor, beta): Nfkbib<tm1.2Rsch>/Nfkbib<tm1.2Rsch> PMID:20975042
- Dph6 (diphthamine biosynthesis 6): Dph6<tm1a(KOMP)Wtsi>/Dph6<tm1a(KOMP)Wtsi>
- Fas (Fas cell surface death receptor): Fas<lpr>/Fas<lpr> PMID:18275831
- Cyld (CYLD lysine 63 deubiquitinase): Cyld<tm1.1Awai>/Cyld<tm1.1Awai> PMID:17923499
- Bcl3 (B cell leukemia/lymphoma 3): Bcl3<tm1Sbn>/Bcl3<tm1Sbn> PMID:24244019
- Siglec1 (sialic acid binding Ig-like lectin 1, sialoadhesin): Siglec1<tm1Croc>/Siglec1<tm1Croc> PMID:16449664
- Card11 (caspase recruitment domain family, member 11): Card11<em2Welu>/Card11<em2Welu> PMID:31784498; Card11<em2Welu>/Card11<+> PMID:31784498
- Fli1 (Fli1 proto-oncogene, ETS transcription factor): Fli1<tm1.1Dkw>/Fli1<tm1.1Dkw> PMID:18641300
- Prkcd (protein kinase C, delta): Prkcd<tm1Kin>/Prkcd<tm1Kin> PMID:16481047
- Rgs1 (regulator of G-protein signaling 1): Rgs1<tm1Jhk>/Rgs1<tm1Jhk> PMID:15199133
- Eps15 (EGFR pathway substrate 15): Eps15<tm1Noff>/Eps15<tm1Noff> PMID:23226392
- Myoz1 (myozenin 1): Myoz1<tm1b(EUCOMM)Hmgu>/Myoz1<tm1b(EUCOMM)Hmgu>
- Gapt (Grb2-binding adaptor, transmembrane): Gapt<tm1.1Wz>/Gapt<tm1.1Wz> PMID:18559951
- Magt1 (magnesium transporter 1): Magt1<Gt(IST13422E1)Tigm>/Y PMID:29581357
- Tlr7 (toll-like receptor 7): Tlr8/Tlr7<tm1Vlcg>/Tlr8/Tlr7<tm1Vlcg> PMID:20811154; Tlr7<tm1Flv>/Y PMID:17997333
- Tlr8 (toll-like receptor 8): Tlr8/Tlr7<tm1Vlcg>/Tlr8/Tlr7<tm1Vlcg> PMID:20811154
- Mirc14: Mirc14<tm1.2Czc>/Mirc14<tm1.2Czc> PMID:22916024
- Tnfrsf13b (tumor necrosis factor receptor superfamily, member 13b): Tnfrsf13b<tm1Vmd>/Tnfrsf13b<tm1Vmd> PMID:11429549
- Sh3bp2 (SH3-domain binding protein 2): Sh3bp2<tm1Rtpl>/Sh3bp2<tm1Rtpl> PMID:17283041
- Igh-J (immunoglobulin heavy chain, joining region): Igh-J<tm2(3H9-VDJ*)Mwg>/Igh-J<+> PMID:19017966; Igh-J<tm1(CB20)Riho>/Igh-J<tm1(CB20)Riho> PMID:21940677; Igh-J<tm1(CB20)Riho>/Igh-J<+> PMID:21940677
- Lair1 (leukocyte-associated Ig-like receptor 1): Lair1<tm1.1Jco>/Lair1<tm1.1Jco> PMID:22156345
- Ighm (immunoglobulin heavy constant mu): Ighm<tm1Msn>/Ighm<tm1Msn> PMID:12471099
- Pdia6 (protein disulfide isomerase associated 6): Pdia6<em1Btlr>/Pdia6<m1Btlr> PMID:31985756
- Cd79b (CD79B antigen): Cd79b<tm3Mnz>/Cd79b<tm3Mnz> PMID:15024049
- Pld4 (phospholipase D family member 4): Pld4<thss>/Pld4<thss> PMID:30679154; Pld4<tm1.2Nemz>/Pld4<tm1.2Nemz> PMID:30111894
- Cr2 (complement receptor 2): Cr2<tm1Crr>/Cr2<tm1Crr> PMID:11371362
- Traf3ip2 (TRAF3 interacting protein 2): Traf3ip2<tm1.1Lix>/Traf3ip2<tm1.1Lix> PMID:18624351; Traf3ip2<tm1.1Lix>/Traf3ip2<tm1.1Lix> PMID:22585710
- Irf8 (interferon regulatory factor 8): Irf8<tm1Hor>/Irf8<tm1Hor> PMID:21178004
- Aire (autoimmune regulator): Aire<tm1Pltn>/Aire<tm1Pltn> PMID:16709926

Identifier: MP:0008181
Parent terms: is a abnormal marginal zone B cell morphology; is a increased mature B cell number
